GO term: ATP-gated ion channel activity
Species: Danio rerio
Database: Gene Ontology annotations
Description: Enables the transmembrane transfer of an ion by a channel that opens when ATP has been bound by the channel complex or one of its constituent parts.
Identifier: GO:0035381
Parent terms: is a ligand-gated channel activity
Child terms with annotated genes: extracellularly ATP-gated monoatomic cation channel activity (5); intracellularly ATP-gated ion channel activity (2)
Aspect: molecular function
Evidence codes: IDA direct assay

Genes annotated directly (1):
- p2rx4a (purinergic receptor P2X, ligand-gated ion channel, 4a): enables, IDA PMID:31024257

Further genes annotated to more specific terms (6):
abcc4 cftr p2rx5 p2rx3b p2rx3a p2rx8
